# Atypical carcinoid tumor

Organism: Homo sapiens
Source: DisGeNET, all sources
Class: Neoplastic Process

Score below 0.1, mostly text-mined (7):
ALK, BRAF, CALCA, ESR1, MEN1, PNN, SRPX

UMLS: C1266032
